Organism: Homo sapiens
Source: ChEA3 tissue library, retina
Content: genes co-expressed with the factor in samples of this tissue

Co-expressed genes (300):
RRN3, ZSCAN32, GLOD4, SLC7A6OS, POLR2C, RBMX2, ELP5, TAF7, IST1, RAE1, MBD1, RSL24D1, PDRG1, CIAPIN1, CD2BP2, SNX11, INTS14, ARMCX5, COPS3, ZNF77, SMG8, RPS6P25, NKRF, MKKS, UBA2,
OSER1, COIL, NXT1, PSMD7, CTD-2132N18.3, PDPK1, SMG1P2, RPL17-C18orf32, FASTKD5, CRNKL1, TAFAZZIN, CRAMP1, DDX19B, RBL2, GLYR1, RAMAC, PDCD7, KARS1, ACTR5, ZNF174, IFT52, DPM1, HNRNPC, ZSWIM3, CWC25,
RBM12, PFDN4, RPS15A, NAE1, COG4, SNRPB2, GZF1, PHF5A, EOLA2, SLC25A5P1, RPL17, SEPHS2, EEF1A1P33, CTNNBL1, POLR3F, MAP2K4, NOP56, ZNF274, SUN1, TRIP4, ESF1, USP27X, ZNF550, DKC1, MKS1,
ELP2, AKAP8, CTC1, RPL23, NPIPP1, SUGP1, BOD1, PSMD10, RPS3AP6, ZNF410, STEEP1, RPRD1A, ZNF222, CCT8, PLRG1, RBM39, DCTN5, PHKA2, HARS2, CEP20, AP000275.65, POLR3E, TVP23C-CDRT4, CIAO2B, C8orf33,
PSMA4, UTP14A, TIGD7, RPL4, RP11-215D10.1, PSME3IP1, CTC-260F20.3, DHX35, ZNF232, ZNF304, ARMCX6, GDPD3, AMZ2P1, PRELID3B, ZFP1, RBBP6, ATP5F1AP3, RPL7P10, ZNF146, ZNF227, CHMP5, TRMT6, CWC15, NEDD8-MDP1, THAP11,
RPS7P1, TBC1D26, RP11-79E3.1, CENPT, NOL11, PDXDC2P, E2F4, RP4-734P14.4, PAIP1, TMX2, RP11-463O9.1, GOLGA2P10, TSNAXIP1, DRG1, MAGOH, RPL9P7, RPA2, ZNF473, RPL21P120, EEF1A1P2, DDX42, AC138969.4, IDH3B, ZNF175, ZNF324,
PRPSAP2, AC006486.9, RSL1D1, UQCC4, NAXD, METTL17, RPL7P48, PARP16, EIF1, RTCB, PET117, AAGAB, TTC19, RMDN3, RP11-49K24.6, PDCD5, VAPA, KRT8P23, RP11-745O10.4, EEF1A1P15, RP11-146N23.1, TIMM21, ODAD4, RTF2, UTP18,
YJEFN3, RP11-190C22.1, SNW1, SRSF6, BAIAP3, CETN2, RP1-89D4.1, GFER, HSPA9P1, RPL21P131, RPS3AP26, UBE2Q1, RPL7P44, PPP1R8, DDX5, C19orf44, HSPA13, RP11-64K7.1, RANBP10, RPL4P5, MTCP1, RPS7P14, ZNF823, RPL7P23, SUMO1P3,
EEF1A1P14, RP4-612B15.2, ZNF57, PBDC1, TMEM87A, HDHD5, LYSMD4, RPL10P1, CMTR2, SS18L1, USP7, RNMT, RPL22, RPS18P13, METTL16, RP11-941H19.1, EEF1A1P38, CSTF2, ZNF211, AC083873.4, KRT10-AS1, DHX40, RP11-114H7.1, CTC-451P13.1, EEF1A1P17,
RP4-765C7.2, CTD-2349P21.1, ZNF24, AC005251.3, GTF2B, SETP14, RP11-159H3.1, SPAG9, C11orf58, ZCCHC3, SNHG32, NUDT21, RPS24P13, NGDN, ACTG1P11, ACTG1P2, PSMD13, EEF1A1P30, ATP5F1EP2, AARSD1, RPS3AP40, RPL13AP7, ZNF404, XRN2, SLC39A6,
PDCD2L, DNAJC19P9, CTD-2574D22.6, RP11-24M17.3, ZC3H15, RP1-159M24.1, RP11-3D23.1, CDC42, GOLGA2P7, FAM32A, CBX3P9, RPS27A, EEF1A1P11, AC016739.2, DHX38, NR2C2AP, GPN1, RNASEK-C17orf49, AFG2B, DDIT3, HSPA9, PSMC2, GFM2, RAC1P2, RP11-79P5.10,
GAPDHP58, RSAD1, YRDC, RP11-439L8.2, RPS4XP13, RP11-553P9.1, RP11-16F15.2, BRD7, RPS3AP39, PLD4, SPIN3, RP11-691N7.6, RPL15P20, LAS1L, UBE2I, RPL3, YWHAE, H3-3B, RPS3, NONO, AP1G1, NAT9, MTX2, PSME2P2, RP11-516A11.1

Transcription factor: ZNF263 (zinc finger protein 263)
